Organism: Mus musculus
Source: MSigDB 2026.2.Mm, GO biological process

Members (12):
Ehbp1l1, Bloodlinc, Rab10, Diaph3, Trim58, Rac1, Bin1, Hdac6, Rac2, Dnm1, Plek2, Nemp1

Set: GOBP_ENUCLEATION
enucleation
Exact source: GO:0090601
